Organism: Mus musculus
Source: miEAA, miRTarBase mature

microRNAs (5):
mmu-let-7b-5p, mmu-miR-19b-3p, mmu-miR-324-3p, mmu-miR-340-5p, mmu-miR-7b-5p

microRNA set: Rnf44
